# positive regulation of cyclase activity

Organism: Homo sapiens
Source: Harmonizome dataset GO Biological Process Annotations 2023
Set type: biological process
Association: gene-biological process associations from curated gene annotations
Measurement: association by literature curation

Any process that activates or increases the activity of a cyclase. (Gene Ontology, GO_0031281)

Genes (14):
CACNA1D, MAPK14, MAPK8, MAPK3, NOS3, CACNA1C, AKAP5, NOS2, NOS1, STIM1, DRD5, NF1, GUCA1A, ORAI1

Link: http://amigo.geneontology.org/amigo/term/GO_0031281
